Organism: Rattus norvegicus
Source: Rat Genome Database disease ontology annotations
Evidence codes: ISO sequence orthology

Genes annotated directly (3):
- Mavs (mitochondrial antiviral signaling protein): severity, ISO PMID:30460894
- Muc2 (mucin 2, oligomeric mucus/gel-forming): ISO PMID:15882887
- Pml (PML nuclear body scaffold): ISO PMID:31677607

Disease: Rotavirus Infections
Infection with any of the rotaviruses. Specific infections include human infantile diarrhea, neonatal calf diarrhea, and epidemic diarrhea of infant mice.
Identifier: DOID:9000645
Synonyms: Rotavirus Infection; Rotavirus infectious disease
Parent terms: is a Reoviridae Infections
